Organism: Mus musculus
Source: Gene Ontology annotations
Aspect: biological process
Evidence codes: IEA electronic annotation; IMP mutant phenotype; ISO sequence orthology

Genes annotated directly (4):
- Pla2g3 (phospholipase A2, group III): involved in, IMP PMID:23624557; IEA; ISO
- Snx4 (sorting nexin 4): involved in, IEA; ISO
- Vamp7 (vesicle-associated membrane protein 7): involved in, ISO
- Vamp8 (vesicle-associated membrane protein 8): involved in, ISO

GO term: positive regulation of histamine secretion by mast cell
Any process that activates or increases the frequency, rate or extent of histamine secretion by mast cell.
Identifier: GO:1903595
Synonyms: up regulation of histamine secretion by mast cell; up-regulation of histamine secretion by mast cell; upregulation of histamine secretion by mast cell
Parent terms: is a positive regulation of mast cell degranulation; is a positive regulation of hormone secretion; is a positive regulation of inflammatory response; is a positive regulation of multicellular organismal process; is a regulation of histamine secretion by mast cell
Regulates: positively regulates histamine secretion by mast cell
